Relations of Homo sapiens CCDC121 in curated interaction databases, through Pathway Commons

CCDC121 interacts with KDM1A (IntAct/BioGRID) [PMID 23455924]; LTBR (IntAct/BioGRID) [PMID 26186194, 28514442, 33961781]; NECAB2 (IntAct/BioGRID) [PMID 21516116]; NUP62 (IntAct/BioGRID) [PMID 21516116, 25416956]; RINT1 (IntAct/BioGRID) [PMID 25416956, 31515488]; SCRN1 (IntAct/BioGRID) [PMID 28514442, 33961781]; TBC1D15 (IntAct/BioGRID) [PMID 26186194, 28514442, 33961781]; TBC1D17 (IntAct/BioGRID) [PMID 26186194, 28514442, 33961781]; TFIP11 (IntAct/BioGRID) [PMID 25416956, 31515488, 32296183]; TNIP1 (BioGRID) [PMID 21516116]; UBE2E3 (IntAct/BioGRID) [PMID 26186194, 28514442]; USHBP1 (IntAct/BioGRID) [PMID 25416956].